# nephric duct morphogenesis

Organism: Bos taurus
Source: Gene Ontology annotations
Aspect: biological process
Evidence codes: ISS sequence or structural similarity

The process in which the anatomical structures of the nephric duct are generated and organized. A nephric duct is a tube that drains a primitive kidney.

Genes annotated directly (1):
- GATA3 (GATA binding protein 3): involved in, ISS

Further genes annotated to more specific terms (2):
BMP4, OSR1

Identifier: GO:0072178
Parent terms: is a epithelial tube morphogenesis; part of nephric duct development
Child terms with annotated genes: nephric duct formation (2); mesonephric duct morphogenesis (1)
